Category: Lysosome: autophagy
Species: Caenorhabditis elegans
Database: WormCat

Genes (25):
atg-16.1 epg-9 lgg-1 epg-8 epg-6 atg-4.2 atg-3 atg-5 atg-2 lgg-2 lgg-3 epg-4 atg-9 epg-5 W03A5.2 atg-13 atg-4.1 epg-2 atg-10 epg-3 bec-1 unc-51 atg-16.2 epg-7 atg-18
